Heat shock protein 27 (HSP27)
Therapeutic Target Database, clinical trial target

Gene: HSPB3
Synonyms: Protein 3; HspB3; Heat shock protein beta3; Heat shock 17 kDa protein; HSP 17
Class: Heat shock protein
Function: Inhibitor of actin polymerization.

Drugs by highest clinical status
Phase 2: OGX-427 (modulator)
Discontinued in Phase 2: NK-1001 (modulator)
